(1->3)-beta-D-glucan binding (GO:0001872)
Mus musculus, miEAA, GO Annotations indirect mature

microRNAs (17):
- mmu-miR-1188-5p
- mmu-miR-224-5p
- mmu-miR-323-5p
- mmu-miR-329-3p
- mmu-miR-342-3p
- mmu-miR-362-3p
- mmu-miR-466d-5p
- mmu-miR-466h-5p
- mmu-miR-466i-3p
- mmu-miR-466i-5p
- mmu-miR-466j
- mmu-miR-466k
- mmu-miR-466l-5p
- mmu-miR-466m-5p
- mmu-miR-466n-5p
- mmu-miR-669m-5p
- mmu-miR-698-3p
